mitochondrial cloud
Homo sapiens, Gene Ontology annotations

A prominent mass in the cytoplasm of previtellogenic oocytes. The cloud contains both mitochondria and electron-dense granulofibrillar material (GFM) and is the source of germinal granule material.

Identifier: GO:0032019
Synonyms: Balbiani body
Parent terms: is a intracellular membraneless organelle; part of cytoplasm
Aspect: cellular component
Evidence codes: IEA electronic annotation

Genes annotated directly (1):
- LSM14A (LSM14A mRNA processing body assembly factor): located in, IEA
